Organism: Homo sapiens
Source: Human Phenotype Ontology gene annotations

Genes with this phenotype in their diseases (1):
- SCN5A (sodium voltage-gated channel alpha subunit 5): long QT syndrome 3 (OMIM:603830, 1/1)

Phenotype: Ventricular flutter
A potentially lethal cardiac arrhythmia characterized by an extremely rapid, hemodynamically unstable ventricular tachycardia (150-300 beats/min) with a large oscillating sine-wave appearance.
Identifier: HP:0011841
Parent terms: is a Monomorphic ventricular tachycardia
